# Personality Inventory

Organism: Homo sapiens
Source: Harmonizome dataset HuGE Navigator Gene-Phenotype Associations
Set type: phenotype
Association: gene-phenotype associations by automated GWAS curation
Measurement: genetic association by text-mining

Genes (89):
ABCG1, ABLIM1, ACE, ADH4, ADORA1, ADORA2A, ADRA2A, ADRA2B, ADRB1, ALDH2, ANK3, ANKK1, APOE, ASIC1, AVP, BDNF, BMAL1, BRCA1, BRCA2, CACNA1C, CAV3, CD38, CHI3L1, CHRFAM7A, CHRM2,
CHRNA4, CHRNA7, CLOCK, COMT, CREB1, CRHR1, CYP2C19, CYP2D6, DBH, DRD1, DRD2, DRD3, DRD4, DRD5, DTNBP1, ESR1, FKBP5, FYN, GABRA6, GABRB3, GNB3, GPR55, GPX1, GSK3B, HTR1A,
HTR2A, HTR2B, HTR2C, HTR3A, HTR3B, HTR5A, KATNAL2, KCNJ1, LILRA1, MAOA, MMP9, MTHFR, OXT, OXTR, PCLO, PDE4D, PER3, PNMT, PPARD, PRKG1, PTPRD, RASA1, RFX4, SHBG, SLC18A1,
SLC6A2, SLC6A3, SLC6A4, SLC7A4, STON2, TAAR9, TESK2, TFAP2B, TH, THEMIS, TIMELESS, TIPARP, TPH1, TPH2
